Organism: Macaca mulatta
Source: Gene Ontology annotations
Aspect: biological process
Evidence codes: IEA electronic annotation

Genes annotated directly: involved in, IEA (6):
- CDC42 (cell division cycle 42)
- FASN (fatty acid synthase)
- PIK3C2G (phosphatidylinositol-4-phosphate 3-kinase catalytic subunit type 2 gamma)
- EEA1 (early endosome antigen 1)
- PI4KA (phosphatidylinositol 4-kinase alpha)
- ROCK2 (Rho associated coiled-coil containing protein kinase 2)

Further genes annotated to more specific terms (59):
- APCS (amyloid P component, serum)
- APOBEC3H (apolipoprotein B mRNA editing enzyme catalytic subunit 3H)
- APOE (apolipoprotein E)
- CAV2 (caveolin 2)
- CCL3 (chemokine (C-C motif) ligand 3)
- CCL5 (C-C motif chemokine ligand 5)
- CCL8 (C-C motif chemokine ligand 8)
- CCNK (cyclin K)
- CCNT1 (cyclin T1)
- CDK9 (cyclin dependent kinase 9)
- CHD1 (chromodomain helicase DNA binding protein 1)
- CSF1R (colony stimulating factor 1 receptor)
- CTDP1 (CTD phosphatase subunit 1)
- EP300 (E1A binding protein p300)
- FBXL2 (F-box and leucine rich repeat protein 2)
- FMR1 (Fragile X messenger ribonucleoprotein 1)
- HMGA2 (high mobility group AT-hook 2)
- HPN (hepsin)
- IFI27 (interferon alpha inducible protein 27)
- IGF2R (insulin like growth factor 2 receptor)
- INPP5K (inositol polyphosphate-5-phosphatase K)
- JUN (Jun proto-oncogene, AP-1 transcription factor subunit)
- LEF1 (lymphoid enhancer binding factor 1)
- LTF (lactotransferrin)
- NUCKS1 (nuclear casein kinase and cyclin dependent kinase substrate 1)
- PAIP1 (poly(A) binding protein interacting protein 1)
- PC (pyruvate carboxylase)
- PHB1 (prohibitin 1)
- PIK3C3 (phosphatidylinositol 3-kinase catalytic subunit type 3)
- POU2F3 (POU class 2 homeobox 3)
- PPIB (peptidylprolyl isomerase B)
- PPP1R15A (protein phosphatase 1 regulatory subunit 15A)
- PRKN (parkin RBR E3 ubiquitin protein ligase)
- PSMC3 (proteasome 26S subunit, ATPase 3)
- PTX3 (pentraxin 3)
- REST (RE1 silencing transcription factor)
- RRP1B (ribosomal RNA processing 1B)
- SMARCA4 (SWI/SNF related, matrix associated, actin dependent regulator of chromatin, subfamily a, member 4)
- SMARCB1 (SWI/SNF related, matrix associated, actin dependent regulator of chromatin, subfamily b, member 1)
- SMC6 (structural maintenance of chromosomes 6)
- SNW1 (SNW domain containing 1)
- SP1 (Sp1 transcription factor)
- TAF11 (TATA-box binding protein associated factor 11)
- TARDBP (TAR DNA binding protein)
- TBC1D20 (TBC1 domain family member 20)
- TFAP4 (transcription factor AP-4)
- TMEM41B (transmembrane protein 41B)
- VAPA (VAMP associated protein A)
- VAPB (VAMP associated protein B and C)
- YTHDC2 (YTH N6-methyladenosine RNA binding protein C2)
- ZBED1 (zinc finger BED-type containing 1)
- ZC3H12A (zinc finger CCCH-type containing 12A)
- ZDHHC20 (zinc finger DHHC-type palmitoyltransferase 20)
- ZDHHC8 (zinc finger DHHC-type palmitoyltransferase 8)
- ZDHHC9 (zinc finger DHHC-type palmitoyltransferase 9)
- ZFYVE1 (zinc finger FYVE-type containing 1)
- ZNF502 (zinc finger protein 502)
- ZNF639 (zinc finger protein 639)
- ZNRD2 (zinc ribbon domain containing 2)

GO term: host-mediated perturbation of viral process
A process in which a host organism alters or subverts a biological process being mediated by a virus with which it is infected.
Identifier: GO:0044788
Synonyms: modulation by host of viral process
Parent terms: is a host-mediated perturbation of symbiont process
Child terms with annotated genes: host-mediated perturbation of viral transcription (25); host-mediated suppression of viral proces (13); host-mediated activation of viral process (34); host-mediated perturbation of viral genome replication (9); host-mediated suppression of viral genome replication (12); host-mediated perturbation of viral RNA genome replication (4); modulation by host of viral glycoprotein metabolic process (2)
